# GABA-ergic synapse

Organism: Rattus norvegicus
Source: Gene Ontology annotations
Aspect: cellular component
Evidence codes: EXP inferred from experiment; IBA biological aspect of ancestor; IDA direct assay; IEA electronic annotation; IEP expression pattern; IMP mutant phenotype; ISO sequence orthology; ISS sequence or structural similarity; NAS non-traceable author statement

A synapse that uses GABA as a neurotransmitter. These synapses are typically inhibitory.

Genes annotated directly (101):
- Adra1a (adrenoceptor alpha 1A): is active in, IDA (part of striatum) PMID:22588352
- Adra2a (adrenoceptor alpha 2A): is active in, IDA (part of hippocampal formation) PMID:9596526
- Arfgef2 (ARF guanine nucleotide exchange factor 2): is active in, IDA (part of hippocampal formation) PMID:15198677
- Arhgef7 (Rho guanine nucleotide exchange factor 7): is active in, IDA (part of hippocampal formation) PMID:25284783; IMP (part of hippocampal formation) PMID:25284783
- Arhgef9 (Cdc42 guanine nucleotide exchange factor 9): is active in, IDA (part of brain) PMID:21681748; IBA; ISO | located in, IEA
- Atp2b1 (ATPase plasma membrane Ca2+ transporting 1): is active in, EXP (part of brain) PMID:23622064; IDA (part of brain) PMID:23622064
- Atp2b2 (ATPase plasma membrane Ca2+ transporting 2): is active in, EXP (part of brain) PMID:23622064; IDA (part of brain) PMID:23622064; ISO
- Bcan (brevican): is active in, IDA (part of hippocampal formation) PMID:16503162
- Bsn (bassoon (presynaptic cytomatrix protein)): is active in, IDA (part of cerebellum) PMID:10340516; IDA (part of hippocampal formation) PMID:10340516; IBA; ISO
- C1qbp (complement C1q binding protein): is active in, EXP (part of brain) PMID:23622064; IDA (part of brain) PMID:23622064
- Cacna1e (calcium voltage-gated channel subunit alpha1 E): is active in, EXP (part of dorsal plus ventral thalamus) PMID:19193890; IDA (part of dorsal plus ventral thalamus) PMID:19193890
- Cadm2 (cell adhesion molecule 2): is active in, IDA (part of hippocampal formation) PMID:18003830; IEP (part of hippocampal formation) PMID:18003830; IMP (part of hippocampal formation) PMID:18003830
- Cadm3 (cell adhesion molecule 3): is active in, IDA (part of hippocampal formation) PMID:18003830; IEP (part of hippocampal formation) PMID:18003830; IMP (part of hippocampal formation) PMID:18003830
- Cbln4 (cerebellin 4 precursor): located in, IEA; ISO
- Cck (cholecystokinin): is active in, EXP (part of amygdala) PMID:18088282; IDA (part of amygdala) PMID:18088282
- Cdh10 (cadherin 10): is active in, IDA (part of neocortex) PMID:29030434
- Cdh13 (cadherin 13): is active in, IDA (part of hippocampal formation) PMID:26460479
- Cit (citron rho-interacting serine/threonine kinase): located in, IDA PMID:9870942
- Clptm1 (CLPTM1 regulator of GABA type A receptor forward trafficking): is active in, IDA (part of hippocampal formation) PMID:29395912; IMP (part of hippocampal formation) PMID:29395912
- Clstn1 (calsyntenin 1): is active in, IDA (part of hippocampal formation) PMID:11161476; IEP (part of hippocampal formation) PMID:11161476
- Cntnap2 (contactin associated protein 2): is active in, IDA (part of hippocampal formation) PMID:26217189
- Ctsd (cathepsin D): is active in, IDA (part of hippocampal formation) PMID:31340140; IMP (part of hippocampal formation) PMID:31340140
- Dcx (doublecortin): is active in, IDA (part of hippocampal formation) PMID:33978223
- Drd2 (dopamine receptor D2): is active in, IDA (part of amygdala) PMID:18340460; IEA; ISO | located in, IEA
- Drd3 (dopamine receptor D3): is active in, EXP (part of striatum) PMID:16510729; IDA (part of striatum) PMID:16510729; IEP (part of striatum) PMID:16510729
- Drd4 (dopamine receptor D4): is active in, EXP (part of diencephalon) PMID:24155292; IDA (part of diencephalon) PMID:24155292
- Eef1a1 (eukaryotic translation elongation factor 1 alpha 1): is active in, IDA (part of hippocampal formation) PMID:23839781; IMP (part of hippocampal formation) PMID:23839781
- Eef1a2 (eukaryotic translation elongation factor 1 alpha 2): is active in, IDA (part of hippocampal formation) PMID:23839781; IMP (part of hippocampal formation) PMID:23839781
- Enah (ENAH, actin regulator): is active in, IDA (part of hippocampal formation) PMID:16376568
- Flot1 (flotillin 1): is active in, EXP (part of brain) PMID:23622064; IDA (part of brain) PMID:23622064
- Gabarap (GABA type A receptor-associated protein): is active in, IDA (part of hippocampal formation) PMID:11461150; ISO
- Gabbr1 (gamma-aminobutyric acid type B receptor subunit 1): is active in, IDA (part of hippocampal formation) PMID:14657159; IEA; ISO
- Gabbr2 (gamma-aminobutyric acid type B receptor subunit 2): is active in, IDA (part of hippocampal formation) PMID:14657159
- Gabra1 (gamma-aminobutyric acid type A receptor subunit alpha 1): is active in, IDA (part of hippocampal formation) PMID:21073549; IDA (part of cerebellum) PMID:8613776; IDA (part of hippocampal formation) PMID:8876241; ISO | located in, IEA
- Gabra2 (gamma-aminobutyric acid type A receptor subunit alpha 2): is active in, IDA (part of hippocampal formation) PMID:11168550; IDA (part of hippocampal formation) PMID:21073549; IDA (part of hippocampal formation) PMID:8876241; ISO | located in, IEA
- Gabra3 (gamma-aminobutyric acid type A receptor subunit alpha 3): is active in, IDA (part of hypothalamus) PMID:12732237; EXP (part of dorsal plus ventral thalamus) PMID:22539847; IDA (part of dorsal plus ventral thalamus) PMID:22539847; ISO | located in, IEA
- Gabra4 (gamma-aminobutyric acid type A receptor subunit alpha 4): is active in, EXP (part of hippocampal formation) PMID:16467523; IDA (part of hippocampal formation) PMID:16467523 | located in, IEA
- Gabra5 (gamma-aminobutyric acid type A receptor subunit alpha 5): is active in, IDA (part of hippocampal formation) PMID:16998906; EXP (part of neocortex) PMID:17951598; IDA (part of neocortex) PMID:17951598 | located in, IEA
- Gabra6 (gamma-aminobutyric acid type A receptor subunit alpha6): is active in, IDA (part of cerebellum) PMID:8613776 | located in, IEA
- Gabrb1 (gamma-aminobutyric acid type A receptor subunit beta1): is active in, IDA (part of globus pallidus) PMID:15174078; EXP (part of dorsal plus ventral thalamus) PMID:16469775; IDA (part of dorsal plus ventral thalamus) PMID:16469775; IBA; 2 more | located in, IEA
- Gabrb2 (gamma-aminobutyric acid type A receptor subunit beta 2): is active in, IDA (part of globus pallidus) PMID:15174078; IBA; ISO | located in, IEA
- Gabrb3 (gamma-aminobutyric acid type A receptor subunit beta 3): is active in, IDA (part of hippocampal formation) PMID:21073549; IBA; ISO | located in, IEA
- Gabrd (gamma-aminobutyric acid type A receptor subunit delta): is active in, IDA (part of hippocampal formation) PMID:16467523; IBA; IEA; ISO | located in, IEA
- Gabre (gamma-aminobutyric acid type A receptor subunit epsilon): is active in, EXP (part of pons) PMID:19625540; IDA (part of pons) PMID:19625540
- Gabrg2 (gamma-aminobutyric acid type A receptor subunit gamma 2): is active in, IDA (part of globus pallidus) PMID:9014159; IDA (part of cerebellum) PMID:9014159; IDA (part of hippocampal formation) PMID:9014159; IDA (part of cerebellum) PMID:9464994; 1 more
- Gabrp (gamma-aminobutyric acid type A receptor subunit pi): is active in, IBA
- Gabrr1 (gamma-aminobutyric acid type A receptor subunit rho 1): is active in, IBA; IEA; ISO
- Gabrr2 (gamma-aminobutyric acid type A receptor subunit rho 2): is active in, EXP (part of hippocampal formation) PMID:16420458; IDA (part of hippocampal formation) PMID:16420458; IBA
- Gabrr3 (gamma-aminobutyric acid type A receptor subunit rho3): is active in, IBA; IEA
- Gad2 (glutamate decarboxylase 2): is active in, IDA (part of spinal cord) PMID:15844209
- Gap43 (growth associated protein 43): is active in, IDA (part of cerebral cortex) PMID:25755278; IMP (part of cerebral cortex) PMID:25755278
- Git1 (GIT ArfGAP 1): is active in, IDA (part of brain) PMID:25284783; IDA (part of cerebral cortex) PMID:25284783; IDA (part of hippocampal formation) PMID:25284783; IMP (part of cerebral cortex) PMID:25284783
- Glra3 (glycine receptor, alpha 3): located in, ISO
- Glrb (glycine receptor, beta): located in, IEA; ISO
- Gphn (gephyrin): is active in, ISO | located in, IDA PMID:18315564; ISO
- Grip1 (glutamate receptor interacting protein 1): located in, IDA PMID:15226318; IDA PMID:16539648; IDA PMID:18315564
- Grm7 (glutamate metabotropic receptor 7): is active in, IDA (part of cerebral cortex) PMID:12183395; IDA (part of hippocampal formation) PMID:9295396
- Grm8 (glutamate metabotropic receptor 8): is active in, EXP (part of hypothalamus) PMID:15275822; IDA (part of hypothalamus) PMID:15275822; IDA (part of hippocampal formation) PMID:9295396
- Hap1 (huntingtin-associated protein 1): is active in, IDA (part of hippocampal formation) PMID:15310851; IEP (part of hippocampal formation) PMID:15310851; IMP (part of hippocampal formation) PMID:15310851
- Htr1a (5-hydroxytryptamine receptor 1A): is active in, EXP (part of hippocampal formation) PMID:10381597; IDA (part of hippocampal formation) PMID:10381597
- Igsf9b (immunoglobulin superfamily, member 9B): is active in, IDA (part of cerebral cortex) PMID:23751499; IDA (part of hippocampal formation) PMID:23751499; IEP (part of cerebral cortex) PMID:23751499; IEP (part of hippocampal formation) PMID:23751499; 1 more | located in, IEA
- Iqsec3 (IQ motif and Sec7 domain ArfGEF 3): is active in, IDA (part of hippocampal formation) PMID:27002143; IMP (part of hippocampal formation) PMID:27002143; ISO | located in, IEA
- Itpr1 (inositol 1,4,5-trisphosphate receptor, type 1): is active in, IDA (part of cerebellum) PMID:1311032
- Kcnc2 (potassium voltage-gated channel subfamily C member 2): is active in, IDA (part of neocortex) PMID:10531438
- Kctd12b (potassium channel tetramerization domain containing 12b): is active in, IEA
- Kif5c (kinesin family member 5C): is active in, IDA (part of spinal cord) PMID:20152113; IDA (part of hippocampal formation) PMID:20152113
- Lpar1 (lysophosphatidic acid receptor 1): is active in, EXP (part of medulla oblongata) PMID:25996636; IDA (part of medulla oblongata) PMID:25996636; IEP (part of medulla oblongata) PMID:25996636; IMP (part of medulla oblongata) PMID:25996636
- Lrfn5 (leucine rich repeat and fibronectin type III domain containing 5): is active in, IBA; IEA; ISO
- Magi2 (membrane associated guanylate kinase, WW and PDZ domain containing 2): is active in, IDA (part of hippocampal formation) PMID:17059560; IDA (part of hippocampal formation) PMID:23751499; IMP (part of hippocampal formation) PMID:23751499
- Mdga1 (MAM domain containing glycosylphosphatidylinositol anchor 1): is active in, IDA (part of hippocampal formation) PMID:35532105; IMP (part of hippocampal formation) PMID:35532105; ISO
- Nbea (neurobeachin): is active in, IDA (part of cerebellum) PMID:11102458
- Nlgn2 (neuroligin 2): is active in, IDA (part of cerebellum) PMID:15540461; IDA (part of hippocampal formation) PMID:15540461; IDA (part of cerebral cortex) PMID:27565350; IMP (part of cerebral cortex) PMID:27565350; 1 more | located in, IEA; ISO
- Nlgn3 (neuroligin 3): is active in, IDA (part of hippocampal formation) PMID:17897391; IEP (part of hippocampal formation) PMID:17897391
- Nptn (neuroplastin): is active in, IDA (part of hippocampal formation) PMID:22389504; EXP (part of brain) PMID:23622064; IDA (part of brain) PMID:23622064
- Nrg2 (neuregulin 2): is active in, IDA (part of hippocampal formation) PMID:26674872; IMP (part of hippocampal formation) PMID:26674872
- Nsf (N-ethylmaleimide sensitive factor, vesicle fusing ATPase): is active in, IDA (part of hippocampal formation) PMID:11461150
- Nxph1 (neurexophilin 1): is active in, IBA; ISO
- Nxph3 (neurexophilin 3): is active in, IBA
- Nxph4 (neurexophilin 4): is active in, IBA; ISO
- Ogt (O-linked N-acetylglucosamine (GlcNAc) transferase): is active in, IDA (part of cerebellum) PMID:12618343
- Pclo (piccolo (presynaptic cytomatrix protein)): is active in, IBA
- Phb1 (prohibitin 1): is active in, EXP (part of brain) PMID:23622064; IDA (part of brain) PMID:23622064
- Phb2 (prohibitin 2): is active in, EXP (part of brain) PMID:23622064; IDA (part of brain) PMID:23622064
- Rac1 (Rac family small GTPase 1): is active in, EXP (part of hippocampal formation) PMID:25284783; IDA (part of hippocampal formation) PMID:25284783; IMP (part of hippocampal formation) PMID:25284783
- Rnf34 (ring finger protein 34): is active in, IDA (part of cerebellum) PMID:25193658; IDA (part of hippocampal formation) PMID:25193658; IMP (part of hippocampal formation) PMID:25193658
- Rps27 (ribosomal protein S27): is active in, EXP (part of brain) PMID:23622064; IDA (part of brain) PMID:23622064
- Rps6 (ribosomal protein S6): is active in, IDA (part of hippocampal formation) PMID:27764673
- Septin11 (septin 11): is active in, IDA (part of cerebellum) PMID:19380581; IDA (part of hippocampal formation) PMID:19380581; IMP (part of hippocampal formation) PMID:19380581
- Sh3kbp1 (SH3 domain-containing kinase-binding protein 1): is active in, IDA (part of hippocampal formation) PMID:20551902
- Shroom4 (shroom family member 4): is active in, IDA (part of hippocampal formation) PMID:28262662
- Slc32a1 (solute carrier family 32 member 1): is active in, IDA (part of cerebellum) PMID:9822734; IDA (part of hippocampal formation) PMID:9822734; IDA (part of caudate-putamen) PMID:9822734
- Slc4a10 (solute carrier family 4 member 10): located in, ISS; IEA; ISO
- Slc6a1 (solute carrier family 6 member 1): is active in, IDA (part of cerebral cortex) PMID:24368619; IDA (part of cerebral cortex) PMID:25120439; ISO
- Slc6a11 (solute carrier family 6 member 11): is active in, IDA (part of cerebral cortex) PMID:24368619; IDA (part of cerebral cortex) PMID:25120439
- Slc6a17 (solute carrier family 6 member 17): is active in, IDA (part of brain) PMID:10103130; IEP (part of brain) PMID:10103130
- Slitrk1 (SLIT and NTRK-like family, member 1): is active in, IDA (part of hippocampal formation) PMID:27273464; IMP (part of hippocampal formation) PMID:27273464; IBA; IEA; 1 more
- Slitrk3 (SLIT and NTRK-like family, member 3): is active in, IBA; ISO | located in, ISO
- Snap23 (synaptosome associated protein 23): is active in, IDA (part of hippocampal formation) PMID:26839408; IMP (part of hippocampal formation) PMID:26839408
- Strn4 (striatin 4): is active in, IDA (part of hippocampal formation) PMID:28442576
- Wnk1 (WNK lysine deficient protein kinase 1): is active in, EXP (part of hippocampal formation) PMID:26126716; IDA (part of hippocampal formation) PMID:26126716; IMP (part of hippocampal formation) PMID:26126716
- Zdhhc5 (zDHHC palmitoyltransferase 5): is active in, IDA (part of hippocampal formation) PMID:26334723; IMP (part of hippocampal formation) PMID:26334723

Genes annotated directly: is active in, ISO (53):
- Fus (Fus RNA binding protein)
- Atp2b3 (ATPase plasma membrane Ca2+ transporting 3)
- Syt7 (synaptotagmin 7)
- Cntnap4 (contactin associated protein family member 4)
- Abhd6 (abhydrolase domain containing 6, acylglycerol lipase)
- Rims1 (regulating synaptic membrane exocytosis 1)
- Nr3c2 (nuclear receptor subfamily 3, group C, member 2)
- Baiap3 (BAI1-associated protein 3)
- Erbb4 (erb-b2 receptor tyrosine kinase 4)
- Oprm1 (opioid receptor, mu 1)
- Nrxn3 (neurexin 3)
- Nrg1 (neuregulin 1)
- Cxadr (CXADR cell adhesion molecule)
- Erc2 (ELKS/RAB6-interacting/CAST family member 2)
- Epha3 (Eph receptor A3)
- Glra2 (glycine receptor, alpha 2)
- Mdga2 (MAM domain containing glycosylphosphatidylinositol anchor 2)
- Lrrtm4 (leucine rich repeat transmembrane neuronal 4)
- Gad1 (glutamate decarboxylase 1)
- Drd1 (dopamine receptor D1)
- Cacna2d1 (calcium voltage-gated channel auxiliary subunit alpha2delta 1)
- Kcnd2 (potassium voltage-gated channel subfamily D member 2)
- Mkln1 (muskelin 1)
- Cacna2d2 (calcium voltage-gated channel auxiliary subunit alpha2delta 2)
- Sumo2 (small ubiquitin-like modifier 2)
- Slc6a6 (solute carrier family 6 member 6)
- Nrxn1 (neurexin 1)
- Rims2 (regulating synaptic membrane exocytosis 2)
- Fgf22 (fibroblast growth factor 22)
- Kctd12 (potassium channel tetramerization domain containing 12)
- Efna5 (ephrin A5)
- Erc1 (ELKS/RAB6-interacting/CAST family member 1)
- Fgf7 (fibroblast growth factor 7)
- Insyn2a (inhibitory synaptic factor 2A)
- Sv2a (synaptic vesicle glycoprotein 2a)
- Camk4 (calcium/calmodulin-dependent protein kinase IV)
- Cnr1 (cannabinoid receptor 1)
- Kif2a (kinesin family member 2A)
- Lrrtm1 (leucine rich repeat transmembrane neuronal 1)
- L1cam (L1 cell adhesion molecule)
- Pak1 (p21 (RAC1) activated kinase 1)
- Cspg5 (chondroitin sulfate proteoglycan 5)
- Trpv1 (transient receptor potential cation channel, subfamily V, member 1)
- Kcnd3 (potassium voltage-gated channel subfamily D member 3)
- Acan (aggrecan)
- Clstn3 (calsyntenin 3)
- Dtnb (dystrobrevin, beta)
- Atr (ATR checkpoint kinase)
- Ctbp1 (C-terminal binding protein 1)
- Gucy1a1 (guanylate cyclase 1 soluble subunit alpha 1)
- Gnao1 (G protein subunit alpha o1)
- Clcn3 (Cl-/H+ antiporter 3)
- Ncan (neurocan)

Genes annotated directly: is active in, IEA; ISO (27):
Praf2 Lamp5 Pik3c3 Grid1 Lrfn4 Insyn1 Slitrk2 Dag1 Ctbp2 Ap3m2 Npy5r Gabrg3 Sema4d Disc1 Plcb1 Npy Lrrtm2 Ptpro Calb1 Cnrip1 Pcdh17 Lhfpl4 Cntn5 Sema7a Dmd
Cacna2d3 Sst

Complexes and other annotated entities (1):
- NLGN1(-SSA-SSB) - NRXN1-beta(-SS4) complex: located in, NAS PMID:16846852

Identifier: GO:0098982
Parent terms: is a synapse
